Gene list: hsa-miR-562
Species: Homo sapiens
Database: Harmonizome dataset TargetScan Predicted Conserved microRNA Targets
Description: microRNA 562. microRNAs (miRNAs) are short (20-24 nt) non-coding RNAs that are involved in post-transcriptional regulation of gene expression in multicellular organisms by affecting both the stability and translation of mRNAs. miRNAs are transcribed by RNA polymerase II as part of capped and polyadenylated primary transcripts (pri-miRNAs) that can be either protein-coding or non-coding. The primary transcript is cleaved by the Drosha ribonuclease III enzyme to produce an approximately 70-nt stem-loop precursor miRNA (pre-miRNA), which is further cleaved by the cytoplasmic Dicer ribonuclease to generate the mature miRNA and antisense miRNA star (miRNA*) products. The mature miRNA is incorporated into a RNA-induced silencing complex (RISC), which recognizes target mRNAs through imperfect base pairing with the miRNA and most commonly results in translational inhibition or destabilization of the target mRNA. The RefSeq represents the predicted microRNA stem-loop. [provided by RefSeq, Sep 2009] (NCBI Entrez Gene Database, 693147)
Link: http://www.targetscan.org/cgi-bin/targetscan/vert_70/targetscan.cgi?mirg=hsa-miR-562
Set type: microRNA
Association: target gene-microRNA associations predicted using conserved miRNA seed sequences
Measurement: association by computational motif search

Genes (162):
GPN3, TEX47, ZC3H7A, MCC, KCNMB4, BEST3, SDR42E1, FAF1, AVIL, ZDHHC17, WAPL, NR2F2, MATR3, DEPDC4, PIGA, ZBTB43, IRF2BP2, MEX3B, RANBP9, PHF13, EIF2B1, RECK, ARHGAP17, NUP98, KIF11,
TGFBR2, ABCC9, SPATA18, SOWAHC, KDSR, CBY1, CLDN1, CDC123, ORC4, TANC1, RHOU, CORO1C, DPYSL5, XPR1, TMEM168, CLASP2, E2F7, CDK8, LHX1, GAB1, FBXO47, UBE2R2, UBE2K, SLC7A14, COX5A,
ITGB8, SFXN1, PLS3, TMEM59L, N4BP2L1, EFHD2, FAM193A, RUNX1, FGFR1, SYNCRIP, ZNF622, MYO16, COQ10B, PTGFRN, RSBN1, SLC12A2, CHD1, CCNG2, ZNF449, GMIP, POLA1, SAXO4, GSC, THUMPD1, DNAJB5,
ELL2, ZBTB21, ACAP2, PSMA2, MAF, TET3, EIF4G2, NOL4L, GNAL, CBFA2T2, CRTAP, DNAAF9, PCMTD1, AXIN2, XPO1, JARID2, CYP26B1, MFHAS1, PBX2, IRS1, RIOX2, ACVR2B, RLIM, NRG3, EMP2,
PTCD3, PLXNA4, HECTD3, PTPN3, KLHL14, TTC9, SERP1, STAM, RAB11A, FAM114A1, SPART, UST, ZEB2, SHISA6, ZBTB8A, PAPPA, SLC39A10, SPTY2D1, SZRD1, ESRRG, SLC22A23, POU2F1, RAB21, TFDP2, HELZ,
ATP2B1, NFAT5, CCM2L, ATG7, SH3TC2, APBB2, TIPARP, FOXP2, PAQR3, HDAC4, AKT3, RALGAPB, OXCT1, STEAP2, PRPF40A, FBXW2, TANC2, OSGIN2, ZFAND5, NEURL1B, GDAP2, DCAF7, ZDHHC15, CLCN5, XIAP,
SIK1, STRN, FUT9, POLI, CREB3L2, MIDEAS, SRCIN1, NAV1, TRPS1, SPOCK2, SLC30A8, ESS2
